Relations of Homo sapiens ART4 in curated interaction databases, through Pathway Commons

ART4 interacts with APP (BioGRID) [PMID 21832049]; CANX (BioGRID) [PMID 33961781]; GPAA1 (BioGRID) [PMID 33961781]; GPM6A (BioGRID) [PMID 33961781]; MYC (BioGRID) [PMID 36424410]; PIGS (BioGRID) [PMID 33961781]; PIGU (BioGRID) [PMID 33961781]; PKD2 (BioGRID) [PMID 33961781]; PSMD14 (BioGRID) [PMID 30745168]; TMX1 (BioGRID) [PMID 33961781]; TNFAIP3 (IntAct) [PMID 30561431]; TUBB3 (BioGRID) [PMID 33961781]; UPF2 (BioGRID) [PMID 15231747].